GO term: regulation of lipid metabolic process
Species: Bos taurus
Database: Gene Ontology annotations
Description: Any process that modulates the frequency, rate or extent of the chemical reactions and pathways involving lipids.
Identifier: GO:0019216
Synonyms: regulation of lipid metabolism
Parent terms: is a regulation of primary metabolic process
Regulates: regulates lipid metabolic process
Child terms with annotated genes: regulation of fatty acid metabolic process (53); regulation of steroid metabolic process (51); regulation of isoprenoid metabolic process (1); negative regulation of lipid metabolic process (48); positive regulation of lipid metabolic process (83); regulation of lipid biosynthetic process (109); regulation of lipid catabolic process (41); regulation of lipoprotein lipid oxidation (1); regulation of triglyceride metabolic process (32); regulation of phospholipid metabolic process (22)
Aspect: biological process
Evidence codes: IBA biological aspect of ancestor; IEA electronic annotation; ISS sequence or structural similarity

Genes annotated directly (5):
- ZFP69 (ZFP69 zinc finger protein): involved in, ISS; IEA
- TM6SF2 (transmembrane 6 superfamily member 2): involved in, IBA; IEA
- PSAP (prosaposin): involved in, IBA
- ANGPTL8 (angiopoietin like 8): involved in, IEA; IBA
- LACTB (lactamase beta): involved in, ISS; IBA

Genes annotated directly: involved in, IEA (6):
NCOA2, MTOR, C1QTNF2, HNF4A, MACROH2A1, GPS2

Genes annotated directly: involved in, ISS (4):
- CERS2 (ceramide synthase 2)
- ID2 (inhibitor of DNA binding 2)
- NR1D1 (nuclear receptor subfamily 1 group D member 1)
- RUBCNL (rubicon like autophagy enhancer)

Further genes annotated to more specific terms (166):
PPARG, ENPP7, HTR2A, LONP2, PRL, PROX1, CIDEB, KIF12, NME1, TYSND1, DNAJC19, SIRT1, SPATA18, FSHB, TWIST1, APOA5, AQP8, AVIL, SREBF1, ACADVL, SIRT4, MBOAT7, PRMT3, ADIPOQ, SIK1,
CIDEA, DISP3, MTMR2, TMX1, PDGFA, MFSD2A, GIP, PLIN5, RARRES2, APOA4, PLA2G6, ABCA3, PRKACA, ERLIN2, LPCAT3, INS, SNAI2, AKT1, FGFR4, BMP6, TRIB3, TTC39D, GH1, FABP5, GPER1,
APOH, CIDEC, IFNG, MLYCD, PRKAG2, STAT5A, ALK, LEP, SIRT2, WNT4, MBTPS2, SPSB1, BGLAP, IRS1, MAPK1, PAQR3, PLA2G3, SCP2, ABCA2, TTC39B, ERLIN1, SPHK2, ADRA2A, PDE3B, DGKH,
EGR1, MTMR3, MLXIPL, FAM120A, ACSL3, PCK1, PAK4, CGA, RETN, KLHL25, ABCD2, BMP5, BRCA1, UBR4, ETFBKMT, KAT2B, SIRT3, BCKDK, CREBL2, GDF15, NR1H4, LOC100126230, GNAI1, BSCL2, EIF6,
PLCH2, KAT5, ASAH1, DKK3, MARCHF6, CSN1S1, LDLR, APOE, KCNMA1, SCARB1, PDK2, DAGLB, IL1B, APOC2, INSIG1, APOA1, THRSP, CHP1, CYP7A1, SNAI1, ADRB3, APPL2, LPGAT1, GPLD1, PDK1,
PTGS2, C3, PRKCD, MIR29B-2, IRS2, GPRC6A, SLC45A3, NR1H3, ABHD5, NCOR1, SCAP, HPGD, CREB1, FGF1, CLCN2, DGKQ, CTDNEP1, SORL1, APOA2, STAR, ASXL3, FANCD2OS, ARV1, ABHD6, FGF19,
MTLN, SCT, PGK1, STAT5B, SREBF2, TNF, ANGPTL4, PHB2, ABCB11, CNEP1R1, APOC3, SLC27A1, PNPLA2, CD74, APOD, HTR2B
